Transcription factor: HOXB7 (homeobox B7)
Species: Homo sapiens
Database: ChEA3 tissue library, osteoblast
Content: genes co-expressed with the factor in samples of this tissue

Co-expressed genes (300):
CHRNB1 GATM RBFOX1 ACTN2 FGFR4 FRMPD1 RASGRF1 HOOK1 DUSP13B FLT4 QRFPR MYO18B TRIM58 DIPK1B UGT2B4 GABRQ TNFRSF13C TIE1 CAV3 AGR2 HOXB9 PITX3 MAGEA2 DUX4L13 GH2
IGHVII-65-1 GATA4 KLHL40 KCNQ2 MYL11 SAGE1 RCSD1 HOXB3 WNK2 HOXB6 VAMP8 SMYD1 SCN5A CKM NOP56P2 OR2W3 HOXB5 SBK2 HOXB8 MYBPC1 BMP7 NRAP ADGRA1 MGAT5B LYPD6
MYH7 VASH2 NGFR TNNI1 TP73 KCNH2 AVPR2 AC006022.4 AF238380.8 FAM166AP1 FGF4 FIGLA IL6RP1 MS4A13 OR7E83P RP11-230C9.1 RP5-1100H13.3 RP5-831C21.1 SPIC TRIM49D1 YY1P1 MYMK GABRA3 PRAME RP11-320N7.1
CHRND XAGE1A BPIFA1 ARHGAP40 BCAN WT1 CAMKV BEND4 ADAM11 POU4F1 RYR1 C6orf15 IGLV11-55 MNX1 HOXB4 GPR179 NPY5R OR10R3P MYL2 RP1-302G2.5 LHX6 PAX7 UTS2R WNT3A MYL1
TAC3 NKX2-4 DUSP9 F13A1 L1CAM MYF5 GATA5 PRF1 AC144838.2 OR4K3 OR5D3 RP11-261B23.2 RP11-361M10.4 TRIM53BP MYOD1 VGLL2 IRS4 SHD SLC35F1 ACTC1 AC006548.26 AC073464.11 AP000362.1 CASP1P1 CH17-60O17.1
CH17-60O17.4 CTD-2272G21.1 CTD-2526L21.2 CTD-2587H24.4 CTD-2651B20.2 CYP4F32P DUX4L10 DUX4L11 DUX4L14 DUX4L15 ENSAP3 FAM8A3P FGFR1OP2P1 GAGE12C GAGE12D GKN3P HBZ HMGB1P29 IGHV3-79 IGLV3-29 IGLV7-46 KRTAP8-2P MAGEB2 MGAT2P1 MRPL50P1
MTCO2P4 MYCLP2 NCOR1P3 OR8S21P PPP1R2P5 RP11-1149M3.2 RP11-130N24.2 RP11-16F15.4 RP11-179A10.3 RP11-197B12.1 RP11-294C11.11 RP11-300I6.5 RP11-366M4.14 RP11-408E5.4 RP11-432M8.19 RP11-544M22.3 RP11-636N17.1 RP11-983G14.2 RP4-607J2.1 RPL7P3 RPP40P2 SSR1P2 TRBV12-2 TRIM43CP UGT1A5
UNCX USP17L12 USP17L21 VDAC1P12 VN1R91P IGHV3-42 LA16C-349E11.1 PPP1R26P3 RP1-66C13.4 RP11-294C11.3 TRIM51BP MEPE RP6-24A23.6 NKX2-1 TNNT2 PRRT4 PM20D2 ELAVL2 MB EN2 NCAPGP2 SOWAHA CDH15 UTF1 LBX1
CIR1P2 BECN2 TNNC1 RAPSN FOXD3 SOX21 CDX2 DMP1 MMP9 LRRC61 SFRP5 PAGE2 ASB5 CHRNA1 DEPDC1B MYOG MSTN ALPK3 MAGEB6 MYO3A MAGEA1 PIK3AP1 FNDC5 RP11-723C11.2 KCNG3
NUF2 EPHA7 SOX8 HMGB2 IGFBPL1 CT45A10 HMX1 RP11-775A1.2 TLX3 XIRP2 ACTA1 CHRNA4 KLK8 EPHA8 SGCA H2AZ2 SP9 FXYD6 ELMOD1 GZMB CECR2 CACNA2D4 PRR35 PDX1 KLHL41
XAGE1B NES NNAT HES6 NUSAP1 MYBPH CBFA2T3 GPC2 CDCA3 SMPX ARPP21 WDR62 CENPU ST8SIA5 LMNB1 KCNJ11 TCF15 KIF23 CKMT1B RNF157 MAPK15 CORO7 CGN HS3ST5 MEIOB
JPH1 FITM1 BUB1B KCNJ4 SLITRK5 SHISA8 SBK3 SKP2 GRIP1 RAB15 NKX2-5 ATAD5 HMGN2 TROAP NKX3-2 SPAG5 BUB1 PAGE5 MYF6 DUSP4 MPPED1 DBF4B FXYD6-FXYD2 SFTA3 ACTB
